Set: decreased pituitary hormone level
Species: Mus musculus (genes given as human orthologs)
Database: Harmonizome dataset MPO Gene-Phenotype Associations
Description: less than the expected amount of any of the pituitary hormones in the blood or tissues (Mammalian Phenotype Ontology, MP_0003972)
Link: http://www.informatics.jax.org/searches/Phat.cgi?id=MP:0003972
Set type: phenotype
Association: gene-phenotype associations from phenotyping studies of knockout mice
Measurement: association by various assays depending on phenotype

Genes (85):
ACVR2A, ADCYAP1, AMH, AR, ASIP, AVPR1B, BRS3, CDK4, CGA, CLOCK, CORT, CPE, CRTC1, DDX20, DIO3, DRD2, EGR1, ESR1, FGF21, FOXN1, FSHB, GHR, GHRH, GHRHR, GNRH1,
GNRHR, HMX2, HMX3, IGF1, INHA, INSM1, IRS2, JUND, KISS1, KISS1R, LATS1, LEPR, LHCGR, LHX3, LHX4, LIF, LIN28A, MARK2, MBD5, MBOAT4, MED1, NHLH2, NOS1, NPC1, NPEPPS,
NR1H3, NR3C1, NTRK2, NUPR1, OTX2, PAX6, PCSK1, PCSK2, PDE8B, PGR, PITX2, POMC, POU1F1, PRL, PROKR2, PROP1, PTGER1, PTGER3, RASGRF1, RIMS2, SERP1, SIRT1, SOCS2, SOD1, SOX2,
SOX3, SST, STAT3, STUB1, TBX19, TRH, TRHR, UBE2Q1, VGF, VIP
